ZNF468 (zinc finger protein 468)
Homo sapiens, ChEA3 tissue library, osteoblast

Content: genes co-expressed with the factor in samples of this tissue

Co-expressed genes (300):
LAMP2 CCSER2 LRRC37B ARFGEF2 VPS41 ATP10D PCGF5 ALS2 PRSS23 ZNF566 HMBOX1 ZNF549 GNS UVRAG WASHC5 PFKFB2 LYST ARL4C OSBPL8 PIGN RIMOC1 JHY FNIP2 EFR3A PTPRK
AP4E1 ANKIB1 SLC35F5 SPIRE1 ZNF836 TPST2 WDR7 NALF1 ZNF525 MYO1D VPS8 FAM13B ZNF234 ZNF699 ATP6V1A TPK1 UBR2 TBC1D12 FAP PPM1H NSMAF TRPM7 ZMYM6 BORCS5 MACF1
TANGO6 HPS5 ULK4 RASAL2 ATP6V0A1 SKIC3 LRRC37A16P SLC36A1 IARS1 UNC13B RAB11FIP1P1 RMDN2 SLC71A1 LUM CPEB4 SEL1L DNAJC13 WDFY3 HLCS AC013264.1 ZNF18 VPS26C KIDINS220 SERINC5 RAB3GAP2
PPFIA1 NCOA3 ITGA11 SLC31A1 ARHGAP31 MSANTD4 ATOSA ZNF773 RNF11 SGPP1 EXOC4 CMTM4 NCKAP1 GLS NUFIP2 SNX13 CPLANE1 PTPN4 DEPTOR GLRB ZNF417 SRPK2 FUCA1 TNKS2 RPS6KC1
NTNG2 DYRK2 TLR6 ZNF570 CLN8 DMXL1 ACAP2 MOSPD2 MICU3 TXNRD3 ZNF439 NPY6RP PIKFYVE PDP1 DMXL2 LMF1 MPDZ C19orf12 PCNX2 ADO SYDE2 CMTR2 NAA30 FAM185A OSBPL10
ITSN2 RNF180 NAV3 VPS50 SEPTIN11 MED13 MINDY4 GNAQ ZSCAN31 VCAM1 ALOX12 EEF1DP3 ZNF106 NDFIP2 TK2 TRAPPC8 LRP6 TBCEL SLITRK4 IDE PHTF1 ANKRD44 ZNF776 FRS2 FAT1
ZNF613 DCAF17 PLEKHF1 LRGUK WASHC4 STAM QTMAN ZNF816 USP34 ALPK2 ETNK1 ZNF638 RP11-113D6.10 CMKLR2 JMJD1C TOGARAM1 DNAJB14 EXOC1 OPLAH CLIP4 SLC39A9 TRAPPC10 GTF2H1 USP32 MFSD11
SEC31A SMG1 RHOQ ATR HEATR5B ZNF529 ANKRD6 ESYT1 SLC25A30 SLC30A4 KIAA1671 TACR2 PIK3C2A ITPRIPL2 STX7 SWT1 CDYL ASAH1 ATMIN RELCH RESF1 SETX VPS13B MFN1 VCPIP1
MIB1 GATAD1 ZNF329 FTCDNL1 ZBTB43 WIPI1 MAP4K5 GPBP1L1 ZFAND5 STAT1 DOCK1 LRRC2 VPS13C DST KCNH1 ZNF28 PIK3CA TMEM135 SCARB2 RRAGC PARG AOPEP TLK1 GAPVD1 KIF16B
UNC5C CIMAP3 USP38 KCNK15 ZNF136 POFUT3 BLTP1 TTC23 ZBTB41 BBS9 SLC4A7 DUXAP9 TRIM13 PCNX4 HHIPL1 FBXO10 RB1CC1 JCAD RANBP2 CPNE8 ZNF132 FBXL17 ATG2B SETD7 GNA13
EEA1 ZFYVE26 SLC22A15 SEL1L3 EXOC6B RNF6 EPDR1 VPS13A MIA2 PDE1C EVI5 TGFBRAP1 SLC49A4 ZNF81 GPATCH2 DMRTA1 ZNF761 PLXNA1 PLA2G12A BACH1 SPOPL LNPEP INO80D JMY UBR3
TANK SLC38A7 DMGDH PLGLB2 RP11-23J9.7 IDH1 FBXO38 SPG11 SLC12A2 OSTM1 DDI2 ZNF780B NEK10 CDK13 GPATCH2L FEM1B BRAF RASGEF1B ZNF322 ARHGAP12 MFSD1 RNLS LINC00674 PLEKHH2 ZNF75A
